Gene list: GOCC_OLIGOSACCHARYLTRANSFERASE_COMPLEX_A
Species: Mus musculus
Database: MSigDB 2026.2.Mm, GO cellular component
Description: oligosaccharyltransferase complex A
Exact source: GO:0160226

Members (9):
Dad1 Ddost Krtcap2 Ost4 Ostc Rpn1 Rpn2 Stt3a Tmem258
